Gene list: ERYTHROCYTIC NODE1660
Species: Homo sapiens
Database: SignatureDB (Staudt laboratory)

Genes (14):
- AHSP
- ALAS2
- CA1
- EPB42
- GYPA
- GYPB
- HBD
- HBQ1
- KLF1
- RHCE
- RHD
- SLC4A1
- SPTA1
- TSPO2
